microRNA set: chrZ 66442096 66445371
Species: Gallus gallus
Database: miEAA, miRBase Cluster precursor

microRNAs (2):
gga-mir-1459, gga-mir-1452
